Organism: Homo sapiens
Source: miEAA, NPInter precursor

microRNAs (3):
- hsa-mir-1296
- hsa-mir-222
- hsa-mir-107

microRNA set: GANAB
